# Hippocampus

Organism: Mus musculus
Source: miEAA, miRWalk Organs mature

microRNAs (8):
- mmu-miR-16-5p
- mmu-miR-375-3p
- mmu-miR-20a-5p
- mmu-miR-328-3p
- mmu-miR-135a-5p
- mmu-miR-210-3p
- mmu-miR-298-5p
- mmu-miR-141-3p
